# ONECUT2 (one cut homeobox 2)

Organism: Homo sapiens
Source: ChEA3 tissue library, other lower GI
Content: genes co-expressed with the factor in samples of this tissue

Co-expressed genes (300):
RFX6, ST8SIA3, ASIC5, ADGRG4, SLC2A2, CCK, NELL2, MED12L, SCG2, OTC, RAG1, FLRT3, ASAH2, SULT1C3, SMLR1, FOLH1B, MLN, FOLH1, A1CF, SSX2IP, PLD1, DEPDC7, TMEM207, PANK1, GALNTL6,
CROT, CYP2C18, SULT1E1, TRIM10, UNC5D, PBLD, GATM, PLA2G12B, AFP, PLCXD2, KCNK10, CFTR, OIT3, GIPC2, RAVER2, SLC35G1, REEP1, ACE2, SI, CCDC68, RNF128, PPIP5K1, GUCY2C, GLS, TOM1L1,
LDHAL6EP, UNC93A, GMFBP1, NCOA4, XK, CDH17, MTARC2, DENND5B, NPY6RP, SEMA6D, GEMIN8P3, ATRN, IYD, OLFM3, NFATC2, SULT1B1, STX3, RP11-527L4.9, CHPT1, TNIK, CYP2C19, ACVR1C, MRO, ATP7B, SLC5A1,
C5, EMB, PPP1CC, SLC4A4, ACOX1, GALC, ADD3, F2RL1, SLC26A3, EML4, NAT2, VPS35, NCAPD2P1, SLC30A10, GIP, PRDM16, CLRN3, B3GNT5, RP11-313C15.2, TRPC7, HSD17B11, CASK, GATA4, RP11-400G3.5, RPS29P12,
CBX3P6, WASF1P1, GCNT1, MB21D2, TM4SF20, FCAMR, TCP10L2, MTND4P19, MTND4P20, PON2, CDS1, CNTN6, CHRM3, CCL15, FDX1, CPS1, ANKS4B, EPHX2, RBP2, RP11-407N17.3, NPHS2, HNF4G, ATP2B1, GBA3, LTA4H,
SLITRK1, ADGRG6, CASR, SLC35D1, CCNG1, TEP1, ARHGAP18, HACL1, SOX6, ATL2, SPANXN3, LNX2, CXADR, FMO4, SLC6A20, ABAT, DUSP16, ISX, GDPD2, LY75, ESRRG, OAT, SAR1B, SLC7A7, KBTBD11,
FZD5, ENTPD7, PAG1, RPL31P20, ABCC6P2, CTD-2651B20.4, UBE2V2P1, SLC16A10, RP11-386I14.2, TSPAN8, NCOA1, MAB21L4, RP11-410C4.2, TFEC, THRB, SDR42E1, TMCC3, CYP4V2, ME2, PIEZO2, TDP2, TMEM236, GCNT4, CA13, ACKR4,
EPB41L3, LPGAT1, TNFRSF11A, RAB3C, DAB1, CHP2, C1orf116, GLCE, PRKAB2, SLC19A3, AQP11, ZNF189, SCML4, LPIN2, CYP2C9, SLC35D2, RP11-44N17.2, MTRNR2L11, FOXA1, SLC5A12, AADAC, MYO5B, MYRFL, RP11-466H18.1, RBM47,
MOB3B, FTOP1, GPAT3, AGMO, ONECUT1, PLEKHS1, IQGAP2, SH3BGRL2, ASAH2B, GCH1, MYORG, HMGB3P32, ARHGEF26, ADGRG7, PDX1, SCP2, GNG12, FMO5, PAQR8, CHN2, PFKFB2, SPAM1, CYP3A5, RP11-107P7.1, RP11-255M6.1,
IFNB1, COBLL1, TAAR3P, MST1L, ZSWIM5, MAF, ERICH4, GK, PIPOX, RPL39P40, GKN2, FAT1, UBTFL7, EPB41L4B, GDA, NDFIP2, KRT2, GNAT3, MUC13, SLC15A1, ERAP1, RALGPS1, HEPH, FAM13A, DSC2,
APC, TSPAN3, PANK3, CYP2C58P, NKX1-2, NEDD4L, SOFU1, NMNAT3, NR5A2, KEL, RP11-21G15.1, TMPRSS15, UGT8, RALYL, NECTIN3, SIGLEC12, CTSE, LRRC8D, SETD6P1, RRAGD, SNX4, SLC25A15, GAB1, LUZP6, PPARA,
BMP5, AKR7L, CLIC5, SPINK1, DDC, BCL2L14, ELL3, RNFT1P2, SULT1C2, NR1I2, FAM135A, MSMB, PRKG2, EGLN3, PIWIL4, HNF4A, HHLA2, NDUFS1, SLC17A4, KLHDC2, RP11-344G13.2, TRIM21, PCYT1A, MAPK6P2, RP1-232L24.5
